Organism: Homo sapiens
Source: Enrichr library Tabula Sapiens
Set type: marker genes of a cell type
Resource: https://tabula-sapiens-portal.ds.czbiohub.org/

Genes (100):
RPS23, RPLP2, THBS1, RPL32, RPL11, INSIG1, RPL37A, RPS27, ATP1B3, RPL37, FTL, RPS3, RPS7, RPLP1, RPL36, RPS15, PTMA, RPS28, RPS3A, RPL34, RPL12, RPS13, RPL7A, C1QB, RPL13A,
RPL27A, RPL21, SOD2, H3-3B, RPS6, NFKBIA, RPS11, BTG1, FTH1, RPL39, MT-ND4, RPS20, TNFAIP3, CXCL3, MT2A, RPL18A, S100A11, CCL20, IL1B, MT-CO3, B2M, CD163, RPL35A, RPS14, CD74,
RPS4X, UBA52, FAU, MT-CO1, RPS29, RPL28, EEF1A1, GPR183, RPL41, RPL38, MT-CO2, RPS8, SRGN, MT-CYB, RPL15, C5AR1, S100A9, RPS2, RPL30, RPL9, RPL18, RPS18, RPS16, RPL26, S100A4,
TMSB10, G0S2, MT-ND3, RPL19, RPL35, RPS21, RPL6, RPS27A, RPL23A, AREG, TMSB4X, RPL3, CXCL8, TPT1, HSP90AA1, RPS24, EIF1, VIM, C1QA, MT-ATP6, RPS15A, RPS19, RPS9, RPL29, RPL8

Gene set: Large Intestine-neutrophil
